Regulator (lncRNA or gene): OVAAL (ovarian adenocarcinoma amplified long non-coding RNA)
Species: Homo sapiens
Database: LncTarD

Positively regulated targets (1):
- STK3 (serine/threonine kinase 3): Ovary adenocarcinoma, interact with protein, cell proliferation(-);cell growth(-); PMID 30478051

Negatively regulated targets (1):
- PSMD9 (proteasome 26S subunit, non-ATPase 9): Ovarian cancer, ceRNA(PTBP1), cell proliferation(-);cell growth(-);senescence(+); PMID 30478051
